CHAC1 (Homo sapiens): relations recorded in MSigDB transcription factor motif sets

CHAC1 has its expression controlled by ATF4 [PMID 25931127]; CEBPA; CEBPB [PMID 25931127]; CREB1; MECOM; REPIN1; TCF3; TFAP4; ZEB1.